GO0030159 receptor signaling complex scaffold activity
Homo sapiens, miEAA, miRWalk GO mature

microRNAs (27):
- hsa-miR-1-3p
- hsa-miR-103a-3p
- hsa-miR-1224-5p
- hsa-miR-124-3p
- hsa-miR-125a-3p
- hsa-miR-128-3p
- hsa-miR-155-5p
- hsa-miR-16-5p
- hsa-miR-186-5p
- hsa-miR-1914-5p
- hsa-miR-192-5p
- hsa-miR-200a-3p
- hsa-miR-20a-5p
- hsa-miR-215-5p
- hsa-miR-24-3p
- hsa-miR-26b-5p
- hsa-miR-29c-3p
- hsa-miR-34a-5p
- hsa-miR-361-5p
- hsa-miR-4326
- hsa-miR-484
- hsa-miR-615-3p
- hsa-miR-877-3p
- hsa-miR-9-5p
- hsa-miR-92a-3p
- hsa-miR-92b-3p
- hsa-miR-93-3p
